Organism: Rattus norvegicus
Source: Rat Genome Database disease ontology annotations
Evidence codes: ISO sequence orthology; ISS sequence or structural similarity

Genes annotated directly (2):
- Lrp5 (LDL receptor related protein 5): ISO PMID:22487062
- Mtnr1a (melatonin receptor 1A): ISS from MouseDO

Disease: idiopathic juvenile osteoporosis
An osteoporosis with no known cause that is characterized by pain in the back and extremities, walking difficulties, multiple fractures, and radiological evidence of osteoporosis.
Identifier: DOID:12559
Synonyms: childhood-onset primary osteoporosis; idiopathic osteoporosis; juvenile osteoporosis; juvenile primary osteoporosis
Parent terms: is a osteoporosis
